Organism: Homo sapiens
Source: Enrichr library BioPlex 2017
Set type: proteins that physically interact with the named protein or belong to its complex
Resource: http://bioplex.hms.harvard.edu/

Genes (13):
TRMT11, DUSP19, FGB, CDK15, GTF2E2, PRXL2B, LILRA3, DDX19B, HSD3B2, USP47, SNRNP27, KLHL20, AMTN

Gene list: NARS
